sperm
Homo sapiens, Harmonizome dataset GeneRIF Biological Term Annotations

Set type: biological term
Association: gene-biological term associations from literature-supported statements describing functions of genes
Measurement: association by literature curation

Genes (308):
DAZ1 FASA FSHB SEPTIN7 CHEK1 ACHE SLC1A2 SERPINA1 SUMO2 MIF DRC2 SEPTIN12 HVCN1 ADCYAP1 EEF1A1 AMH OPRM1 CAMP TNP2 BSPH1 CACNA1C CYP1B1 PSMA1 PTMA KIT
CASP3 AZF1 TRPV1 PLA2G2D HYAL3 HIBADH IL1B PLCZ1 TP53 PARP9 HSFY1 RAB27A RLN1 TLR4 GPER1 NEU3 TNFRSF1B EZR UNC13A TXNDC8 CHRNA7 RSPH1 ANPEP ESR2 TXNDC2
AQP3 CRISP2 SEMG2 ZPBP2 BRD4 CHDH BUB1 LDHA CTCFL TRPM8 MTRNR2L1 SPAM1 H4C16 ACR NR1I2 PRDX1 USP26 HSPA5 SHBG ESR1 CREM CAPZA3 HFE LEPR GABBR1
RETN CABYR C1QBP NME2 POLG SUMO1 SPESP1 CCNA1 BRD2 TEKT1 SEMG1 EPPIN ZP4 SERPINA6 IZUMO1 PREP ADORA3 SNRPN WBP2NL MPDZ GNAT3 UCP2 MAPK3 NPM1 MSH6
CFTR GFER CASR DNAH1 PAEP AKAP4 XPA RXFP1 IGF2 IL2RB CX3CR1 ZP2 NASP OR1D2 CBLL2 DEFB118 VDAC2 RIMS1 GANAB MTRR PECAM1 JAK1 NPM2 ENKUR TFAM
IL2RA INHBB LEP CNR2 SCN10A PON2 GSTZ1 PASK TXNRD1 STAT3 FGFR2 CCNB1 PARP1 PRKACA GPX4 NOX5 DEFB126 KCNMA1 ADM CYP1A1 CCNB2 ARSA CNR1 CATSPER2 LCN6
GPX1 CASP9 DEFB132 MUSK GSTM1 SRD5A2 TUBA3C FSHR PTPN1 VCPIP1 S100A7 SLC26A8 AHRR PGRMC2 ANXA5 CSF3 F11R DDX4 CLCN3 CATSPER1 SLPI NOX1 PEMT PARK7 RNF32
MAPK14 SPANXB1 DEFB114 SOD1 STAT1 OVGP1 IL6 FUT5 ARHGDIA NPM3 SPEF1 MYCBP EPO IGF1R PAQR7 TCP11 KITLG APP CAMK4 PHB1 SCNN1D F5 TNF VEGFA AGER
CDY1 NME5 DAZL MUC1 TNFRSF1A NME1 MYH9 SUMO3 FAS SPATC1 GAPDHS TEKT2 CFAP221 GSTT1 PGRMC1 MTHFR ECM1 CFAP91 PCLAF APLP2 PPARG BRD3 HLA-E VIM RBMY1A1
TEKT4 PRM2 AR CYP24A1 SPA17 FASLG KLC3 ATP1A4 PSG1 H19 FUCA1 IGFBP1 BSCL2 CSF2 HSPA2 CST8 PTCHD3 GHRL HMOX2 JAK2 AGRN TSSK2 TSSK1A RARA PGPEP1
DPF3 RIMS2 YES1 GDF15 CA2 BAX MFGE8 CDC25A RAB3A CDY2A PRDX6 SPAG16 POU5F1 CGA AZGP1 IL6ST PGR GLUL ZPBP EGFR GRIN2B RAPGEF3 CX3CL1 AKR1B15 RNASET2
MIR122 PON1 NEU1 MAPK1 PARP2 H1-8 PDIA3 SPATA9 AKAP3 AQP7 TEX101 CACNA1I PRM1 CLU AHR CYP19A1 TOP1 MME SEPTIN4 FGF2 TF SCNN1A SPAG1 ROPN1 SPAG8
BOLL NOS3 TLR2 ZP3 DSCAML1 CD52 BCL2 M6PR
